Mouse Motor Cortex-cluster-Sst+ Penk+ GABAergic Neuron
Mus musculus, Enrichr library Azimuth 2023

Set type: marker genes of a cell type
Resource: https://azimuth.hubmapconsortium.org/

Genes (9):
9530026P05Rik, Baiap3, Cartpt, Galntl6, Grin3a, Lama3, Nxph1, Penk, Zfp521
